microRNA family: miR-361-5p (seed UAUCAGA)
Species: Homo sapiens
Database: TargetScanHuman 8.0
Description: Members: hsa-miR-361-5p UUAUCAGAAUCUCCAGGGGUAC
Method: default predictions from seed matches in 3' UTRs; a lower score predicts stronger repression

Cumulative weighted context++ score -0.4 or lower (20):
ARGLU1, BTF3, CALM3, CCDC178, CKS1B, CLDN22, CNOT9, DCTN6, EXO5, HELT, KCNJ3, LINC02873, LURAP1L, MIX23, MTX3, NKX6-1, OGN, RRAGB, SERTM1, WT1

Score from -0.4 to -0.2 (70):
- ISCA2 (iron-sulfur cluster assembly 2)
- PANX2 (pannexin 2)
- BEND6 (BEN domain containing 6)
- STX7 (syntaxin 7)
- CD177 (CD177 molecule)
- ZBTB18 (zinc finger and BTB domain containing 18)
- FGF7 (fibroblast growth factor 7)
- RAD23A (RAD23 nucleotide excision repair protein A)
- PDK4 (pyruvate dehydrogenase kinase 4)
- DR1 (down-regulator of transcription 1)
- FSD2 (fibronectin type III and SPRY domain containing 2)
- RWDD1 (RWD domain containing 1)
- ELF5 (E74 like ETS transcription factor 5)
- SC5D (sterol-C5-desaturase)
- LAD1 (ladinin 1)
- MYCBP (MYC binding protein)
- VAPB (VAMP associated protein B and C)
- VEGFA (vascular endothelial growth factor A)
- ST6GALNAC5 (ST6 N-acetylgalactosaminide alpha-2,6-sialyltransferase 5)
- CPOX (coproporphyrinogen oxidase)
- RCAN2 (regulator of calcineurin 2)
- GOLGA4 (golgin A4)
- SCAF8 (SR-related CTD associated factor 8)
- TXNDC2 (thioredoxin domain containing 2)
- TKTL2 (transketolase like 2)
- GUCY1B1 (guanylate cyclase 1 soluble subunit beta 1)
- PKIA (cAMP-dependent protein kinase inhibitor alpha)
- ZMAT3 (zinc finger matrin-type 3)
- SLC7A6OS (solute carrier family 7 member 6 opposite strand)
- HOMER1 (homer scaffold protein 1)
- ATPAF1 (ATP synthase mitochondrial F1 complex assembly factor 1)
- KPNB1 (karyopherin subunit beta 1)
- PCNP (PEST proteolytic signal containing nuclear protein)
- GNPTG (N-acetylglucosamine-1-phosphate transferase subunit gamma)
- NFE2 (nuclear factor, erythroid 2)
- CDYL2 (chromodomain Y like 2)
- FNBP1 (formin binding protein 1)
- TLCD4 (TLC domain containing 4)
- PERP (p53 apoptosis effector related to PMP22)
- LMBR1 (limb development membrane protein 1)
- GPR63 (G protein-coupled receptor 63)
- WNT7A (Wnt family member 7A)
- MTUS1 (microtubule associated scaffold protein 1)
- CDK19 (cyclin dependent kinase 19)
- ZNF24 (zinc finger protein 24)
- CENPBD1P (CENPB DNA-binding domain containing 1, pseudogene)
- POLR3G (RNA polymerase III subunit G)
- MDM4 (MDM4 regulator of p53)
- LUC7L (LUC7 like)
- RCHY1 (ring finger and CHY zinc finger domain containing 1)
- RAD23B (RAD23 nucleotide excision repair protein B)
- FUT9 (fucosyltransferase 9)
- ELOVL7 (ELOVL fatty acid elongase 7)
- CAMK2D (calcium/calmodulin dependent protein kinase II delta)
- UBE2K (ubiquitin conjugating enzyme E2 K)
- CCDC169-SOHLH2 (CCDC169-SOHLH2 readthrough)
- RNF4 (ring finger protein 4)
- HSP90AA1 (heat shock protein 90 alpha family class A member 1)
- RAB3GAP1 (RAB3 GTPase activating protein catalytic subunit 1)
- MET (MET proto-oncogene, receptor tyrosine kinase)
- IL13RA1 (interleukin 13 receptor subunit alpha 1)
- SLC25A21-AS1 (SLC25A21 antisense RNA 1)
- FADD (Fas associated via death domain)
- SOHLH2 (spermatogenesis and oogenesis specific basic helix-loop-helix 2)
- PIK3R1 (phosphoinositide-3-kinase regulatory subunit 1)
- CAPN6 (calpain 6)
- ZBTB40 (zinc finger and BTB domain containing 40)
- NR4A2 (nuclear receptor subfamily 4 group A member 2)
- DYNC1LI2 (dynein cytoplasmic 1 light intermediate chain 2)
- HMGB2 (high mobility group box 2)

Score weaker than -0.2, or not scored (208):
ALG9 DDX3X LARP4B NEBL CMC1 CCNY SETD9 EXD2 BRSK2 PHAX UBE2V2 NFIA GPR155 TGFB1 CDK17 B4GALT6 ZFPM2 GHSR KIAA1549L CISH ERCC6 CISD1 ETV3 WDR12 ZNF516
HMGCR TRIM44 ROCK1 ZDHHC17 DYRK3 TRAF3 TIMP4 ZBTB24 KPNA4 TMEM106B DNMT3A SH3BGRL2 NFIX PKP4 BDNF DIAPH2 TFAP2B EPB41 GLIPR1 ZHX3 KCNN1 ZBTB8B NHS GPR22 RAP2A
SND1 VWDE CCDC30 KLHL7 HCFC2 TMEM64 UBE2H GCOM1 GPR75 SLC16A10 ZBTB38 FOXM1 CDH1 AJAP1 CDS1 ERG SREK1 DPP10 SLC41A1 SNAP25 KANSL1L MAP2 SHOC2 TGFB2 RBMX
BCORL1 TMEM184A DCUN1D5 BMPR2 RNF8 ARHGEF12 AHSA2P TET3 LRIG2 UBR5 ST6GAL2 TSC1 GJA9 SMIM14 LNPEP POLR2M TMEM178B KLHL18 MAP3K9 ZBTB10 INO80D QSOX1 GSTO2 GINS2 ADAT2
SESTD1 MRPS23 PRUNE2 ATP6V0A2 ARHGAP20 HDIP1 CTBS MEX3A CTNND1 ZNF704 TMEM273 CBFA2T2 EIF4E TENM4 IGSF10 CREBBP ULK2 GID4 PDE7A PGM3 ENTPD7 UBA6 SYNCRIP ATL3 PRXL2A
CTDSPL2 BLTP3B WASF2 ALDH1L2 OTUD4 KCMF1 SP1 DDX52 VEZF1 POGLUT3 PBX1 SDK1 CFL2 QTMAN ADCY2 TWIST1 MYH9 PSMD1 SPRY1 PPM1D CSTF1 GTF2E1 KIF5A ANKFY1 IL10
SLC6A5 MECP2 EHF SMC2 RANBP17 ACADSB TGFBR2 ARCN1 ACAP2 ERC2 PLPPR5 ST8SIA1 SLC24A2 PRICKLE2 PDE4B AEBP2 ZMYM4 P4HA2 LPCAT1 PABPC4L MXI1 THAP1 MLLT6 IPO9 XKR7
CNGB3 DCUN1D3 AGPS AC010327.2 NFAT5 CALCRL AAK1 GPHN TFG GPR180 ERBB4 GRIP1 WDR41 AGO1 SLC25A12 VEGFB ZNF507 CLDN8 PARP11 LYPD6 RASSF9 CPSF7 PTPRG C15orf61 SAMD12
MEF2D SCAI ASB11 RPP25 IPO7 RHOA CSMD1 BDP1
